# HP_ABNORMAL_CIRCULATING_TRANSITION_ELEMENT_CATION_CONCENTRATION

Organism: Homo sapiens
Source: MSigDB 2026.2.Hs, Human Phenotype Ontology

Abnormal circulating transition element cation concentration. Any deviation from the normal concentration of transition element cation in the blood circulation. []

Members (52):
- ABCD3 (ATP binding cassette subfamily D member 3)
- AFG2A (AAA ATPase AFG2A)
- ALAS2 (5'-aminolevulinate synthase 2)
- AP1B1 (adaptor related protein complex 1 subunit beta 1)
- AP1S1 (adaptor related protein complex 1 subunit sigma 1)
- ATP6AP1 (ATPase H+ transporting accessory protein 1)
- ATP6V0A2 (ATPase H+ transporting V0 subunit a2)
- ATP7A (ATPase copper transporting alpha)
- ATP7B (ATPase copper transporting beta)
- BCS1L (BCS1 ubiquinol-cytochrome c reductase complex chaperone)
- BMP2 (bone morphogenetic protein 2)
- BMP6 (bone morphogenetic protein 6)
- CARD9 (caspase recruitment domain family member 9)
- COG2 (component of oligomeric golgi complex 2)
- COL7A1 (collagen type VII alpha 1 chain)
- CP (ceruloplasmin)
- FOXP1 (forkhead box P1)
- FTH1 (ferritin heavy chain 1)
- FTL (ferritin light chain)
- HAMP (hepcidin antimicrobial peptide)
- HBB (hemoglobin subunit beta)
- HFE (homeostatic iron regulator)
- HJV (hemojuvelin BMP co-receptor)
- IARS1 (isoleucyl-tRNA synthetase 1)
- KIF23 (kinesin family member 23)
- MBTPS1 (membrane bound transcription factor peptidase, site 1)
- MMP1 (matrix metallopeptidase 1)
- PIGA (phosphatidylinositol glycan anchor biosynthesis class A)
- PKLR (pyruvate kinase L/R)
- PSTPIP1 (proline-serine-threonine phosphatase interacting protein 1)
- RACGAP1 (Rac GTPase activating protein 1)
- SCO2 (synthesis of cytochrome C oxidase 2)
- SKIC2 (SKI2 subunit of superkiller complex)
- SKIC3 (SKI3 subunit of superkiller complex)
- SLC11A2 (solute carrier family 11 member 2)
- SLC25A38 (solute carrier family 25 member 38)
- SLC30A10 (solute carrier family 30 member 10)
- SLC30A2 (solute carrier family 30 member 2)
- SLC31A1 (solute carrier family 31 member 1)
- SLC33A1 (solute carrier family 33 member 1)
- SLC39A14 (solute carrier family 39 member 14)
- SLC39A4 (solute carrier family 39 member 4)
- SLC39A8 (solute carrier family 39 member 8)
- SLC40A1 (solute carrier family 40 member 1)
- SLC7A7 (solute carrier family 7 member 7)
- STAB1 (stabilin 1)
- STEAP3 (STEAP3 metalloreductase)
- TFR2 (transferrin receptor 2)
- TMPRSS6 (transmembrane serine protease 6)
- TRNT1 (tRNA nucleotidyl transferase 1)
- VMA12 (vacuolar ATPase assembly factor VMA12)
- WAS (WASP actin nucleation promoting factor)

Exact source: HP:0011030
